USF2 (upstream transcription factor 2, c-fos interacting)
Homo sapiens, ChEA3 tissue library, lymphatic

Content: genes co-expressed with the factor in samples of this tissue

Co-expressed genes (300):
OGFR, SF3A2, GRK2, SH2B1, GTPBP6, CSNK1G2, AKAP8L, TRIR, MAP2K2, SIRT7, WAS, ANKRD13D, EHBP1L1, ABHD17A, SLC12A9, TMEM259, INTS15, WASH6P, CCDC88B, CARS2, REXO1, SNRNP70, MAP2K7, LRCH4, FBRSL1,
SMARCD2, GIGYF1, FBRS, TSC22D4, PIP4P1, R3HDM4, STK11, HDAC10, NOP53, SSBP4, CTBP1, DCAF15, BTBD2, FASTK, AKAP17A, MAF1, CIRBP, RSAD1, ENGASE, TRAPPC14, CARMIL2, NFKB2, DUS1L, MT-CO1, USF1,
ZNF672, ENTR1, CDK11B, SYMPK, PRR14, KMT2B, CYBA, RHOT2, FAM193B, CAPN10, EFHD2, SART1, IRF3, SH3GLB2, CDK5RAP3, MINK1, RPL18A, CCM2, SIPA1, DPP7, INO80E, MLLT6, VPS4A, CBX4, RPS2,
KIFC2, EML3, PTGES2, HEXD, RNPEPL1, U2AF2, PCED1A, SSU72, UNC93B1, ZBTB22, ANAPC2, CSK, MKNK2, PITPNM1, TMEM86B, DCAF8, RASAL3, ZACN, RXRB, MIB2, ATP13A1, GMIP, TMUB1, TMEM203, TNFRSF14,
FBXO44, KLHDC4, GLI4, ATXN7L3, PABPN1, CSNK1D, TAFAZZIN, CCNL2, CAPS, MAP4K1, NADK, MBD6, BAX, MT-CO3, ARHGEF1, DNAJB2, ARHGAP4, DGAT1, FAM78A, BICRA, CTDSP1, INTS11, CACTIN, ABTB1, ACAP3,
FAM89B, TAF1C, BRAT1, FBXW4, RPL27A, TP53I13, POLRMT, SAP25, MYPOP, PUS1, HLA-F, ZFTRAF1, RPL39, FBXL6, RAB11B, MPND, GNL1, TEPSIN, DGKQ, RPS17, COTL1, UPF1, PARP10, AL513523.1, AL513523.2,
TUBGCP6, CHMP4B, INPPL1, CDK9, AHSA2P, PPP1R12C, SETD1A, LIME1, FIZ1, PPP6R1, SELENOO, RNF220, MAN2C1, KAT2A, RBM6, RAB4B, TNK2, MAPK8IP3, PIDD1, FAM3A, SOWAHD, RPL12, RPL36A, SLC66A2, RPS20,
ARRDC1, BAG6, ARFGAP1, WASH7P, RP11-494O16.3, AKT2, PILRB, ARHGDIA, STAT6, TMEM175, ATG4D, REPIN1, EGLN2, NPEPL1, ZNF276, EIF3G, SRRT, TBC1D17, ARHGAP45, PPP6R2, TELO2, ARRB2, ALDH16A1, DENND4B, ULK3,
CHKB-CPT1B, WASH3P, RPS6KA4, LEMD2, PELP1, ARHGEF18, HNRNPA0, TMEM150B, LBH, RP11-347C12.12, LITAF, CTSZ, IGSF8, SEPTIN9, FHIP2B, CEBPE, ACSS1, ZNF598, TRADD, HRAS, RINL, ATAD3B, MIDN, TMC8, MBD3,
MT-ND3, FO538757.1, SPI1, ZNF628, SOCS1, DDX51, MXD4, CHKB, BOP1, PPP2R3B, GSDMD, EMC10, SAFB2, PPP1R37, RNASET2, NSMF, CCDC106, AC012314.1, AC012314.2, AC012314.3, AC012314.4, AC012314.5, AC012314.6, NSUN5P1, ABHD16B,
PRKD2, MAP3K10, RFNG, ERCC5, D2HGDH, ACCS, TYSND1, LIMD2, HDAC5, CLK2, ANTKMT, ZNF513, ZC3H18, PAOX, SLC25A28, PPM1M, SMG9, ARRDC2, UBXN6, RAB20, GDPD3, FLOT2, CRTC2, RING1, SIN3B,
VEGFB, PHRF1, DYNLL2, TLE5, EEF1B2, RELL2, RPS7, RPL29, PPP1R18, PRKCSH, FAAP100, MED25, CBX7, AC004985.12, ABCF3, FZR1, PACS2, EMD, SHARPIN, FCHSD1, TADA2B, GRK6, OXER1, ZBTB48, SAMD1
